Set: p2 portion of the substantia nigra pars reticulata
Species: Mus musculus (genes given as human orthologs)
Database: Harmonizome dataset Allen Brain Atlas Adult Mouse Brain Tissue Gene Expression Profiles
Set type: tissue
Association: gene-tissue associations by differential expression of gene across tissues
Measurement: gene expression by in situ hybridization

High expression (521):
CFTR, TMEM132C, FBLN1, ESRP1, PABPC4L, ZFYVE19, LYZL4, PRMT7, ARSK, PUF60, F13B, BICRA, CD200R1, CST3, BRI3BP, IAPP, TOR1B, EIF5A, SPAG1, PABPC4, LIX1, ST13, MFNG, CAVIN3, CABYR,
C1QA, LBH, VWCE, OARD1, RAP1GAP2, SPTY2D1, NDUFA5, LMO2, EPS15, SPATA19, RHEBL1, TMOD2, FTSJ1, CCL19, LAP3, UBE3D, SYCP1, SPTLC1, DNAAF11, GUCY2C, PNPLA2, CPXM2, IGF2, SPATS2L, ABCF1,
CDO1, ATP1A2, SBF1, PHF12, ZFP42, ARHGDIB, CFH, MYOC, SLC27A3, STYXL1, KCND3, BEND5, SBNO2, DCDC2, TUBB2A, KRT25, MAGI3, ZDHHC13, NTSR1, HEATR3, NOTCH3, IGF2BP3, CLIC6, APOE, ICAM4,
TRIM68, TMA16, GGT1, FANK1, PSMD10, DHRS7C, CCDC70, C2CD3, FGL2, ANKRD34B, RBM48, NUP42, AP2S1, SSTR1, CCND3, GJA1, CD81, TNK1, RFK, UBALD2, TNFRSF17, ALDH1L2, C1QC, PUM3, NDUFB4,
DPPA4, LCK, LUC7L, SLC10A1, PLA2G15, MTHFD2, FBXL4, TGFB1I1, SLC7A2, HMG20B, MAGEH1, ALOX5AP, MGP, ZNF420, SLC13A3, RETSAT, DERA, SUPT5H, CWC15, HOXC10, EXO5, SPATA4, BLM, SLC26A6, TSLIG3C,
ITGB6, GMDS, FAM199X, EIF3L, LPO, ALDH1A1, FEZ1, TMEM267, UGT2A3, TAP2, DBNDD2, SIRT3, MCM5, NUDT1, ELOVL3, KDF1, UNG, AMACR, NARF, HLA-DQA1, ASPN, EAF2, RIOK2, LMTK3, ICAM2,
RPAP2, TLR6, LUM, AIFM1, GET3, PLEKHF1, TDRD9, STAB1, CXCL12, MYL9, KRT31, TP53I13, CXCL13, UBE2M, MAGT1, LGALS4, MATN1, SPARC, ZMYM1, GDAP1L1, IL21, ASPDH, EBP, PTGIS, BSPRY,
MRPL44, P2RY10, ENOX2, ARHGAP21, NTMT1, DUSP19, ISL2, XRCC4, IFFO2, DUOXA1, CAVIN2, NRAP, G3BP1, EN1, NEK5, ICOS, GSTM4, AIF1L, PELI2, PARM1, OLFML3, ISYNA1, AP4B1, BLOC1S6, MUC13,
RNASE4, RNASEH2B, MRGPRF, CD74, COPE, SLC25A24, P3H1, MTA3, FCGRT, YIPF4, HEXB, PAFAH2, TRMT13, PDE6D, KRT79, EIF3A, ZFYVE1, SPON2, SLC22A8, LDOC1, LSM2, TRAPPC2, OMA1, OTOR, ALDH5A1,
SLC7A6OS, ADH7, DCPH1, RASSF7, SDC4, SLC22A12, GAL3ST4, RAB38, VWA1, ZNF385A, ALDH1L1, MAGED2, P2RY12, MOAP1, SLC51A, MMP9, SSC4D, CTSS, BAIAP2L1, RETREG1, ART4, LOC100129520, PRPF8, RCBTB2, EPPIN-WFDC6,
PADI6, GIGYF2, ARL2BP, QPCT, BNIP2, SLC28A2, MYLK, FBN1, CEP41, CDX1, SULT1B1, PDZK1IP1, SEC31A, EVA1A, ERCC6L2, TMEM242, VWDE, PTGDS, C6orf120, SLC6A3, SFTPD, CHRNB3, GPX8, SYCN, CPLX4,
CAPN9, NEU3, RAG1, LAIR1, F2, ACKR5, NUTF2, MND1, MPV17L2, TSPO2, SLC25A12, KCNE4, KRCC1, COMMD5, HINT3, ENKD1, ST3GAL1, NCSTN, REEP3, CTSF, DEPDC1, IL38, XIAP, MRPS21, PIGN,
STX2, ARL14, MYO1C, ELAVL2, EFCAB7, MTMR10, ZSWIM5, GYS1, AGO2, INA, METTL13, DENND1B, ABCA1, TMEM219, ALG9, FBXO21, TANGO2, WIPI1, SERPING1, CRIPTO, DPY19L4, EMCN, MEF2B, ELP2, ZCCHC9,
SIRT2, CNBD2, RHOD, ZNG1A, HTR3B, HNF4G, MRPS12, SMAD2, GATAD2A, UBXN2A, KHDRBS1, JADE1, GFAP, KIF2C, UCKL1, ACSL6, KCNH3, RNF122, AKR1B10, SKIDA1, IDH3A, DDHD1, NOP14, NAPRT, ACE2,
IL17RC, TREX1, CCRL2, MYCBPAP, HOXC11, LETM2, PHF23, NT5C3B, TGS1, MACROH2A2, ANKRD49, RASIP1, QKI, BIK, CILK1, EFCAB5, FMO1, LAT, GCAT, TMEM150B, PRSS23, OLIG2, PRKAB1, MAP2K4, RAD51,
NELFE, TMC5, MRPL21, CCDC22, CLDN6, DPPA5, AAAS, ARG1, SCAMP2, CCL22, DDI2, APPBP2, DTNB, ASF1A, DEPP1, LMBR1L, CHRM5, CDK5, NUP88, STIM1, LOC81691, SLC6A20, BCS1L, MAGEA10, VANGL2,
SAA2-SAA4, NPHP1, OLIG1, CLN3, NAB2, SPEM1, GIN1, IGSF3, CYP3A5, RASSF9, PLEK2, POFUT3, IDO2, CD248, PAX5, SOX21, HSD3B2, CDCA3, SET, AWAT2, NFYC, PARD6A, PAH, ASGR1, RNASE10,
TRAPPC2L, NFIL3, PHOSPHO2, LAMB2, STXBP6, SOFU1, SEMA6D, COX16, KCNJ8, EXOSC3, ABHD4, ARL5A, SNX20, MAGEB16, HNMT, HOXD9, JARID2, TLCD4, GFRA1, GNB1L, POLD2, EMP3, FUCA1, SLC52A2, PPM1D,
CAV1, ALG8, AADAC, FCGBP, NUDT4, ZSWIM1, PRELP, SERPINA6, MTRES1, VAMP8, FTCD, SLC16A1, C11orf24, BCAN, MINDY3, AGMAT, CLTA, UGDH, HESX1, SLC6A12, PTS, AIMP2, WDR25, ESPL1, ECT2,
HAUS8, VWF, CYP1A2, MATN4, EPB41L5, CFAP77, CCR1, CNDP2, KLHL7, SYTL4, BPGM, PALLD, PPA2, CHRNA4, ARMH1, NCAPH, ANO1, SLAIN2, SPARCL1, TAF3, GPT, TMEM82, IFRD2, FLYWCH1, TMEM143,
TMEM100, MRPS5, SLC44A4, ETNK1, FCRL5, GP6, FN1, CCPG1, GFI1B, TMEM97, IL13RA1, CST8, AIRE, CREB3L3, EVL, SKP1, AHNAK, CP, AGPAT5, ADRB2, SCP2

Low expression (588):
GRPEL2, KRT84, GOLGA7B, GCFC2, GPR19, SHC4, STPG3, GABPA, RBFOX1, DRC10, KLHL32, HIVEP3, FOXN2, FARP1, PCDHA13, CXorf65, GTF2A1, MTRFR, EBF1, CDK6, MS4A13, SOSTDC1, MSL1, RHOF, MSH6,
RNF19B, TUBGCP6, CBFB, WNT3, ZFP90, OTOF, ANXA7, ADAM17, POLQ, FSTL4, PHC3, STYXL2, ERICH3, PHETA2, TESK1, PUM1, B4GALT4, TRAPPC3L, C4orf17, GSC2, GRM6, EFCC1, TPGS2, PIK3CB, RHBDL3,
CNTN3, GREB1L, MCM7, ZNF274, UGGT2, OMD, TOMM70, SUPT6H, CCDC97, RIPK2, FOXN4, MIDN, POLH, MSH5, COL27A1, MYBPC1, PDIA2, TLN2, FOXA3, CDH15, BYSL, AWAT1, KRT82, PLAC8L1, WNT8A,
HBEGF, MARS2, GPRC5A, REV3L, PLIN1, GAS2L3, CATSPER1, ITPR3, CTDP1, SDF2L1, SLC40A1, PRKD1, SUMO3, CENPP, QTRT1, TMEM44, SETD2, AMT, DNMT3A, SLCO6A1, NPB, RRM2, SMYD3, TNFAIP8, DIP2C,
METAP1, PRIM1, MGAT2, SNAPC2, ASH1L, RNASE11, ADAM11, GNAI3, PRDM10, SYT5, GDPD4, ROCK1, MYO9B, SMYD1, WDR33, PAK1, RFTN2, DUSP4, INS, EGLN1, SMARCA4, ANKRD52, KCTD20, QTGAL, SYDE2,
DZIP3, RBM15, ERICH6, DPY19L1, LAPTM4B, EVX1, GPATCH2, ZDHHC21, SLC13A1, PPIL1, AASS, ZCCHC3, TRPV2, TMEM215, OAS2, MAP9, OR9Q1, CHIT1, TCTN2, HEG1, SYT10, DUS4L, LNX1, CACTIN, CXXC4,
CIB1, CABLES1, MSL2, PAK1IP1, PITPNM3, FRAS1, EID2B, PPARGC1B, NMRAL1, EHMT1, PAK5, MACO1, ATR, FGF2, TATDN3, OR8D4, LOC100506944, PDE8A, MGA, ABTB1, P3H2, MARCHF7, SLAMF1, SNW1, SRSF7,
NRG3, GCC1, CEP70, TEX22, NUP153, TAF11, MRPS24, ZNF628, DUSP9, HOXA2, CKLF, EOMES, DYNC2I1, PHRF1, GPR176, GDPD5, SPATA22, THADA, PTPRH, RALGAPB, ZNF428, ZNF502, C4orf36, MDGA2, KCP,
UMODL1, STXBP5L, BCL11A, ZNF771, ANKRD44, TFPI2, RALGPS1, EYA4, SLC30A7, COBLL1, CRHR2, H1-3, COX18, C10orf90, NPVF, LGR6, SH3PXD2A, LYG2, TRHDE, RELN, VIPR2, SERPINA7, PGRMC2, R3HDM4, DLG5,
DPP8, SPOPL, USP7, TMEM209, MIER3, PHF3, MED10, ATF5, ZBTB37, CTSG, INTS3, ZNF408, CACNA2D4, SNX29, SNN, ZP3, PPP1R15B, TXNDC15, NHLRC2, ENDOU, FAM227A, GPAT3, LRRC34, RHOT1, PKDREJ,
DBH, TTLL4, SLC35D1, ZNF804A, EML1, CCDC169-SOHLH2, CHMP3, SLF1, IZUMO1, TMEM52, NKAPD1, SLC22A15, EXOC5, APH1A, EMC10, ZBTB21, CASP16P, MAP3K5, AGAP1, LOC730159, MGAT4B, PGAP3, CRADD, ZNF800, TMEM237,
BCORL1, XRRA1, GSTM2, CPT1A, TRIM10, LOC102288414, BSDC1, SATB2, GEMIN5, TP53, ATF1, PSEN2, SELE, UMOD, ABHD14A, ING2, GPRIN2, PRSS33, ALG6, LYAR, IFIT1, DPEP3, PTPN14, EEF2KMT, SLC51B,
C10orf71, HACD1, MOSPD2, NOG, IMP4, E2F4, RTL5, CLDN9, SS18, TSHR, PRR15L, POLD4, SNX31, NOL7, LOXL2, RTF1, DNAH9, CATSPERZ, NDUFA1, ZNF799, BMP2K, UBE4B, MAGEB5, NANOS2, PCLAF,
MTMR3, PPP1R2, MTO1, SMG7, CCL5, RIN3, CEP95, TAPT1, TBL1X, CDC26, GTF2H3, SP4, ZNF729, UPF3B, ZIC3, DIPK1C, SMAD4, CLOCK, SIRT4, FGF7, KRT6B, COPS3, TBX3, PPIC, PRKX,
FUT4, RASEF, GML, PAX4, RNF186, PRKCQ, RECQL4, RPS6KA5, GGA3, AARD, B3GAT3, UBXN7, EXOC1, GATAD2B, SPRY2, GNG12, HOXB8, SLC25A40, OR1D2, SYCP3, ZNF687, ADRA2B, B3GNT7, CDCA8, PSMD13,
UTS2B, TRIM24, LCN6, PUSL1, SENP8, CCDC57, CLEC11A, ACIN1, MAST4, LEFTY2, ITFG2, DNAJB7, TBC1D30, STRN3, PEMT, ALK, MXD1, ELL2, OR6K2, UTRN, CIAO2A, SLX4IP, BTNL2, MICB, STX7,
SLC37A1, RDH12, ADH4, DIS3, TRUB1, KIF21B, MEIS2, AMER1, RPS10, EP300, PLA2G5, ANKRD60, MXD3, TCFL5, PTPN7, SLC43A3, DRD1, ZBED5, ADD2, CEP20, NEURL2, ARHGAP5, CAMKK2, KCNK7, DHH,
TBC1D2B, SAFB, DYNC2LI1, SH3GL1, LIG3, ADNP, ECSCR, NEB, ESYT2, LILRB3, DDX6, TRARG1, FRMPD4, UBE2B, ZFP2, QRICH2, ANAPC7, MED20, TMEM220, MPHOSPH10, PLGRKT, OPHN1, IRX6, ROS1, PTK7,
CSTA, GPC1, NDUFAF2, SIPA1L3, VSIG10L, RUFY1, CAMK2B, PAG1, MFSD11, OR4N5, POLR2A, SHANK2, PCM1, CEACAM1, SCN7A, BICDL1, NDUFA7, TM7SF2, SMG1, PYY, FGFRL1, RNASEH1, OLFM4, NOP58, SLURP1,
URI1, BRME1, APOBR, IDH1, FBXL19, PLIN2, AGR3, GPR50, PPY, LIMK1, PIERCE1, DNAJC25, ZNF652, CEP128, ATP1A1, FOLR1, ORAI2, TSPAN7, ADRA1A, PMPCA, RRAD, VPS72, AR, CD72, ATPSCKMT,
LEMD3, UXT, RTL3, WFIKKN1, MAN2B2, UTP18, PDP1, PRKDC, UBTF, CHMP2A, CAPN6, ADORA3, DCSTAMP, PRLHR, DNTTIP2, SPATC1L, MAP3K2, BHMT2, ACKR1, LIMD1, RNF7, USP53, PREX1, C3orf18, ST8SIA4,
MEIG1, SYNDIG1, KAT14, RRM1, PEX11B, NSDHL, CADM1, ZNF142, CHD2, VRTN, SLC25A29, RNF41, ANKS6, DNAH6, SLCO1B3, EXPH5, GRM2, ZNF787, RNF111, SCN2A, MAP2K2, TRMT61A, ZNF595, C7orf25, SCAP,
IGLON5, WNK2, AMD1, TAF9B, TOR2A, C9orf40, CTNNA2, KXD1, RIPPLY2, GMEB2, SPRR1A, FAM53C, WNT16, PRPF18, PRPF38B, KCTD2, DLEC1, SMAD1, ABCC8, NIPAL4, LHX1, PCDHA11, TEX28, ADAM32, KCNH7,
IFT54, WDCP, GLG1, CDH7, TRIP13, SUSD2, CEP295, VPS4B, HECTD4, NDUFAF8, SMTNL2, CD207, HR
